double outlet right ventricle, ventricular defect committed to aorta
Mus musculus, Mouse Genome Informatics, Mammalian Phenotype annotations of single-gene genotypes

a form of DORV in which a ventricular septal defect is located just below the aorta; the left ventricular outflow is directed toward the aorta, resulting in aortic oxygen saturations that exceed pulmonary saturations; pulmonary stenosis is also often present

Identifier: MP:0011666
Synonyms: DORV, ventricular defect committed to aorta
Parent terms: is a double outlet right ventricle

Genes whose perturbation gives this phenotype (13):
- Amn (amnionless): Amn<b2b2259Clo>/Amn<b2b2259Clo>
- b2b134Clo: b2b134Clo/b2b134Clo
- b2b2153.1Clo: b2b2153.1Clo/b2b2153.1Clo
- b2b2153Clo: b2b2153Clo/b2b2153Clo
- b2b246Clo: b2b246Clo/b2b246Clo
- Dctn5 (dynactin 5): Dctn5<b2b315Clo>/Dctn5<b2b315Clo>
- Dnah11 (dynein, axonemal, heavy chain 11): Dnah11<b2b1727Clo>/Dnah11<b2b1727Clo>
- Dvl3 (dishevelled segment polarity protein 3): Dvl3<b2b2866Clo>/Dvl3<b2b2866Clo>
- Matr3 (matrin 3): Matr3<Gt(RRR075)Byg>/Matr3<+> PMID:25574029
- Megf8 (multiple EGF-like-domains 8): Megf8<b2b288Clo>/Megf8<b2b288Clo>; Megf8<b2b1702.2Clo>/Megf8<b2b1702.2Clo>; b2b1702Clo/b2b1702Clo
- Nat8f5 (N-acetyltransferase 8 (GCN5-related) family member 5): Nat8f5<b2b1702.1Clo>/Nat8f5<b2b1702.1Clo>
- Odad2 (outer dynein arm docking complex subunit 2): Odad2<b2b643Clo>/Odad2<b2b643Clo>
- Prickle1 (prickle planar cell polarity protein 1): Prickle1<b2b019Clo>/Prickle1<b2b019Clo>
